Phenotype: Infantile onset (part 2 of 5)
Species: Homo sapiens
Database: Human Phenotype Ontology gene annotations
Description: Onset of signs or symptoms of disease between 28 days to one year of life.
Identifier: HP:0003593
Synonyms: Onset in first year of life; Onset in infancy
Parent terms: is a Pediatric onset

Genes with this phenotype in their diseases, continued:
- CUX2: developmental and epileptic encephalopathy, 67 (OMIM:618141, 6/9)
- CWF19L1: autosomal recessive spinocerebellar ataxia 17 (OMIM:616127, 1/1)
- CXCR4: WHIM syndrome 1 (OMIM:193670)
- CYB561: orthostatic hypotension 2 (OMIM:618182, 2/4)
- CYBB: X-linked Mendelian susceptibility to mycobacterial diseases due to CYBB deficiency (OMIM:300645, 7/7)
- CYC1: mitochondrial complex III deficiency nuclear type 6 (OMIM:615453, 2/2)
- CYP1B1: glaucoma 3A (OMIM:231300)
- CYP24A1: hypercalcemia, infantile, 1 (OMIM:143880, 8/8)
- CYP27B1: vitamin D-dependent rickets, type 1A (OMIM:264700, 1/1)
- CYP2R1: vitamin D hydroxylation-deficient rickets, type 1B (OMIM:600081)
- CYP2U1: hereditary spastic paraplegia 56 (OMIM:615030, 1/7)
- D2HGDH: D-2-hydroxyglutaric aciduria 1 (OMIM:600721, 2/2)
- DAG1: muscular dystrophy-dystroglycanopathy (congenital with brain and eye anomalies), type A9 (OMIM:616538, 2/2)
- DAGLA: benign paroxysmal tonic upgaze of childhood with ataxia (OMIM:168885, 6/9)
- DARS1: hypomyelination with brain stem and spinal cord involvement and leg spasticity (OMIM:615281, 9/10)
- DARS2 (aspartyl-tRNA synthetase 2, mitochondrial): Charcot-Marie-tooth disease axonal type 2LL (OMIM:621485, 1/5)
- DAW1: ciliary dyskinesia, primary, 52 (OMIM:620570, 1/4)
- DBR1: encephalitis, acute, infection (viral)-induced, susceptibility to, 11 (OMIM:619441, 2/7)
- DCC: gaze palsy, familial horizontal, with progressive scoliosis, 2 (OMIM:617542, 1/4); mirror movements 1 (OMIM:157600)
- DCDC2: isolated neonatal sclerosing cholangitis (OMIM:617394, 5/7); nephronophthisis 19 (OMIM:616217, 2/2)
- DCLRE1B: dyskeratosis congenita, autosomal recessive 8 (OMIM:620133, 1/3)
- DCLRE1C: Omenn syndrome (OMIM:603554, 1/1); severe combined immunodeficiency due to DCLRE1C deficiency (OMIM:602450, 2/2)
- DCX: lissencephaly type 1 due to doublecortin gene mutation (OMIM:300067)
- DDB1: White-Kernohan syndrome (OMIM:619426, 5/8)
- DDC: aromatic L-amino acid decarboxylase deficiency (OMIM:608643)
- DDHD1 (DDHD domain containing 1): hereditary spastic paraplegia 28 (OMIM:609340, 1/3)
- DDOST: DDOST-congenital disorder of glycosylation (OMIM:614507, 1/1)
- DDX3X: intellectual disability, X-linked 102 (OMIM:300958)
- DEAF1: intellectual disability, autosomal dominant 24 (OMIM:615828, 4/4); intellectual disability-epilepsy-extrapyramidal syndrome (OMIM:617171, 6/6)
- DEF6: immunodeficiency 87 and autoimmunity (OMIM:619573, 1/3)
- DEPDC5: developmental and epileptic encephalopathy 111 (OMIM:620504, 3/8)
- DGKE: immunoglobulin-mediated membranoproliferative glomerulonephritis (OMIM:615008, 1/9)
- DGUOK: mitochondrial DNA depletion syndrome 3 (hepatocerebral type) (OMIM:251880)
- DHPS (deoxyhypusine synthase): neurodevelopmental disorder with seizures and speech and walking impairment (OMIM:618480, 5/5)
- DHRSX: congenital disorder of glycosylation, type 1DD (OMIM:301133, 4/4)
- DHX30: neurodevelopmental disorder with severe motor impairment and absent language (OMIM:617804)
- DHX9: intellectual developmental disorder, autosomal dominant 75 (OMIM:620988, 2/2)
- DIAPH1: progressive microcephaly-seizures-cortical blindness-developmental delay syndrome (OMIM:616632, 8/9)
- DIP2B: intellectual developmental disorder, FRA12A type (OMIM:136630, 1/1)
- DKC1: Cataracts, Hearing Impairment, Nephrotic Syndrome, and Enterocolitis 1 (OMIM:301108, 4/11)
- DLAT: pyruvate dehydrogenase E2 deficiency (OMIM:245348, 2/2)
- DLD: pyruvate dehydrogenase E3 deficiency (OMIM:246900, 1/1)
- DLG4 (discs large MAGUK scaffold protein 4): intellectual developmental disorder 62 (OMIM:618793)
- DNA2: Rothmund-Thomson syndrome type 4 (OMIM:620819, 7/7)
- DNAAF4: primary ciliary dyskinesia 25 (OMIM:615482)
- DNAAF5 (dynein axonemal assembly factor 5): primary ciliary dyskinesia 18 (OMIM:614874, 1/9)
- DNAH5: primary ciliary dyskinesia 3 (OMIM:608644, 3/6)
- DNM1 (dynamin 1): developmental and epileptic encephalopathy, 31A (OMIM:616346, 5/5); developmental and epileptic encephalopathy, 31B (OMIM:620352, 2/3)
- DNM1L: encephalopathy, lethal, due to defective mitochondrial peroxisomal fission 1 (OMIM:614388, 3/3)
- DNM2: autosomal dominant centronuclear myopathy (OMIM:160150, 1/2)
- DOCK11: autoinflammatory disease, multisystem, with immune dysregulation, X-linked (OMIM:301109, 2/4)
- DOCK2: DOCK2 deficiency (OMIM:616433, 4/5)
- DOCK3: neurodevelopmental disorder with impaired intellectual development, hypotonia, and ataxia (OMIM:618292, 2/2)
- DOCK7: developmental and epileptic encephalopathy, 23 (OMIM:615859, 3/3)
- DOCK8: combined immunodeficiency due to DOCK8 deficiency (OMIM:243700)
- DOLK: DK1-congenital disorder of glycosylation (OMIM:610768, 2/4)
- DPAGT1: DPAGT1-congenital disorder of glycosylation (OMIM:608093, 1/1); congenital myasthenic syndrome 13 (OMIM:614750, 2/5)
- DPF2: Coffin-Siris syndrome 7 (OMIM:618027)
- DPH2: developmental delay with short stature, dysmorphic facial features, and sparse hair 2 (OMIM:620062, 3/3)
- DPM1: congenital disorder of glycosylation type 1E (OMIM:608799)
- DPP9: hatipoglu immunodeficiency syndrome (OMIM:620331, 4/4)
- DPYD (dihydropyrimidine dehydrogenase): dihydropyrimidine dehydrogenase deficiency (OMIM:274270, 4/18)
- DRC1: primary ciliary dyskinesia 21 (OMIM:615294, 1/4)
- DRC2: primary ciliary dyskinesia 27 (OMIM:615504, 1/1)
- DSC3: hereditary hypotrichosis with recurrent skin vesicles (OMIM:613102, 4/4)
- DSPP: dentin dysplasia type II (OMIM:125420, 7/7)
- DST: epidermolysis bullosa simplex 3, localized or generalized intermediate, with BP230 deficiency (OMIM:615425, 1/1)
- DTYMK: neurodegeneration, childhood-onset, with progressive microcephaly (OMIM:619847, 2/2)
- DUT: bone marrow failure and diabetes mellitus syndrome (OMIM:620044, 2/4)
- DYNC1H1 (dynein cytoplasmic 1 heavy chain 1): cortical dysplasia, complex, with other brain malformations 13 (OMIM:614563, 1/1)
- DYNC1I2: neurodevelopmental disorder with microcephaly and structural brain anomalies (OMIM:618492)
- DYRK1A: DYRK1A-related intellectual disability syndrome (OMIM:614104, 2/7)
- DZIP1L: polycystic kidney disease 5 (OMIM:617610, 1/7)
- EARS2: leukoencephalopathy-thalamus and brainstem anomalies-high lactate syndrome (OMIM:614924, 1/1)
- EBF3: hypotonia, ataxia, and delayed development syndrome (OMIM:617330)
- ECM1: lipoid proteinosis (OMIM:247100, 3/8)
- EDA (ectodysplasin A): X-linked hypohidrotic ectodermal dysplasia (OMIM:305100, 2/2)
- EDEM3: congenital disorder of glycosylation, type 2v (OMIM:619493)
- EEF1A2 (eukaryotic translation elongation factor 1 alpha 2): developmental and epileptic encephalopathy, 33 (OMIM:616409, 1/1)
- EFEMP1: cutis laxa, autosomal recessive, type 1d (OMIM:620780, 1/1)
- EFL1: Shwachman-Diamond syndrome 2 (OMIM:617941, 5/6)
- EGR2: Charcot-Marie-Tooth disease type 3 (OMIM:145900, 1/1)
- EHHADH: Fanconi renotubular syndrome 3 (OMIM:615605)
- EIF2AK1: leukoencephalopathy, motor delay, spasticity, and dysarthria syndrome (OMIM:618878, 1/1)
- EIF2AK2 (eukaryotic translation initiation factor 2 alpha kinase 2): leukoencephalopathy, developmental delay, and episodic neurologic regression syndrome (OMIM:618877)
- EIF2AK3: Wolcott-Rallison syndrome (OMIM:226980, 5/5)
- EIF2B5: leukoencephalopathy with vanishing white matter 5 (OMIM:620315, 1/4)
- EIF3F: intellectual developmental disorder, autosomal recessive 67 (OMIM:618295)
- EIF4A2: neurodevelopmental disorder with hypotonia and speech delay, with or without seizures (OMIM:620455, 15/15)
- ELAC2: combined oxidative phosphorylation defect type 17 (OMIM:615440, 5/5)
- ELANE: severe congenital neutropenia 1 (OMIM:202700)
- ELF4: autoinflammatory syndrome, familial, X-linked, Behcet-like 2 (OMIM:301074, 1/1)
- ELFN1 (extracellular leucine rich repeat and fibronectin type III domain containing 1): Dursun-Ozgul neurodevelopmental syndrome (OMIM:621344, 7/13)
- ELOVL1: ichthyotic keratoderma, spasticity, hypomyelination, and dysmorphic facial features (OMIM:618527, 2/2)
- ELP2: intellectual developmental disorder, autosomal recessive 58 (OMIM:617270, 2/2)
- ENPP1: hypopigmentation-punctate palmoplantar keratoderma syndrome (OMIM:615522, 5/9)
- EP300: Rubinstein-Taybi syndrome due to EP300 haploinsufficiency (OMIM:613684, 2/4); Rubinstein-Taybi syndrome due to CREBBP mutations (OMIM:180849, 1/1)
- EPCAM: congenital diarrhea 5 with tufting enteropathy (OMIM:613217, 3/5)
- EPG5: neurodevelopmental disorder with parkinsonism or other movement abnormalities (OMIM:621506, 15/15); Vici syndrome (OMIM:242840, 1/1)
- EPHB4: capillary malformation-arteriovenous malformation 2 (OMIM:618196, 1/1)
- EPO: Diamond-Blackfan anemia-like (OMIM:617911)
- EPRS1: leukodystrophy, hypomyelinating, 15 (OMIM:617951, 2/4)
- ERBB2: visceral neuropathy, familial, 2, autosomal recessive (OMIM:619465, 2/2)
- ERCC1: cerebrooculofacioskeletal syndrome 4 (OMIM:610758, 1/1)
- ERCC2: trichothiodystrophy 1, photosensitive (OMIM:601675, 11/11)
- ERCC5: xeroderma pigmentosum group G (OMIM:278780, 1/1)
- ERCC6: Cockayne syndrome type 2 (OMIM:133540, 5/15); UV-sensitive syndrome 1 (OMIM:600630, 1/1)
- ERCC8: Cockayne syndrome type 1 (OMIM:216400, 3/4); UV-sensitive syndrome 2 (OMIM:614621, 1/1)
- ERF: craniosynostosis 4 (OMIM:600775, 1/2)
- ERLIN2: spastic paraplegia 18b, autosomal recessive (OMIM:611225)
- ERMARD: periventricular nodular heterotopia 6 (OMIM:615544, 1/1)
- ETHE1: ethylmalonic encephalopathy (OMIM:602473, 8/8)
- EXOC2: neurodevelopmental disorder with dysmorphic facies and cerebellar hypoplasia (OMIM:619306, 1/3)
- EXOC7: neurodevelopmental disorder with seizures and brain atrophy (OMIM:619072, 1/8)
- EXOSC2: retinitis pigmentosa-hearing loss-premature aging-short stature-facial dysmorphism syndrome (OMIM:617763, 3/3)
- EXOSC5: cerebellar ataxia, brain abnormalities, and cardiac conduction defects (OMIM:619576, 3/3)
- EXOSC8: pontocerebellar hypoplasia, type 1C (OMIM:616081, 11/11)
- EXT2: seizures-scoliosis-macrocephaly syndrome (OMIM:616682, 11/14); exostoses, multiple, type 2 (OMIM:133701, 1/9)
- EXTL3: immunoskeletal dysplasia with neurodevelopmental abnormalities (OMIM:617425, 4/11)
- FAM177A1: neurodevelopmental disorder with white matter abnormalities and gait disturbance (OMIM:621152, 9/9)
- FANCB: Fanconi anemia complementation group B (OMIM:300514, 1/4)
- FANCL: Fanconi anemia complementation group L (OMIM:614083, 1/1)
- FAR1: spastic paraparesis-cataracts-speech delay syndrome (OMIM:619338, 12/12)
- FARSB: Rajab interstitial lung disease with brain calcifications 1 (OMIM:613658)
- FASTKD2: mitochondrial complex IV deficiency, nuclear type 1 (OMIM:220110, 2/2)
- FBP2: leukodystrophy, childhood-onset, remitting (OMIM:619864, 3/3)
- FBXL3: intellectual disability, short stature, facial anomalies, and joint dislocations (OMIM:606220)
- FBXL4: mitochondrial DNA depletion syndrome 13 (OMIM:615471, 17/77)
- FCGR2A: cystic fibrosis (OMIM:219700, 6/7)
- FCGR3A: autosomal recessive primary immunodeficiency with defective spontaneous natural killer cell cytotoxicity (OMIM:615707, 1/1)
- FCHO1 (FCH and mu domain containing endocytic adaptor 1): immunodeficiency 76 (OMIM:619164, 3/5)
- FDXR: multiple mitochondrial dysfunctions syndrome 9B (OMIM:620887, 8/20)
- FERMT3: leukocyte adhesion deficiency 3 (OMIM:612840)
- FGA: congenital afibrinogenemia (OMIM:202400, 4/13)
- FGB: congenital afibrinogenemia (OMIM:202400, 4/13)
- FGF12: developmental and epileptic encephalopathy, 47 (OMIM:617166, 1/2)
- FGF13: developmental and epileptic encephalopathy, 90 (OMIM:301058, 4/7)
- FGFR1: osteoglophonic dysplasia (OMIM:166250, 1/2)
- FGG: congenital afibrinogenemia (OMIM:202400, 4/13)
- FHL1: Uruguay faciocardiomusculoskeletal syndrome (OMIM:300280, 1/2)
- FIG4: bilateral parasagittal parieto-occipital polymicrogyria (OMIM:612691, 1/6)
- FKBP10: osteogenesis imperfecta type 11 (OMIM:610968, 19/19)
- FKTN: muscular dystrophy-dystroglycanopathy (congenital with brain and eye anomalies), type A, 4 (OMIM:253800); autosomal recessive limb-girdle muscular dystrophy type 2M (OMIM:611588, 3/3); muscular dystrophy-dystroglycanopathy type B4 (OMIM:613152, 1/1)
- FLAD1 (flavin adenine dinucleotide synthetase 1): myopathy with abnormal lipid metabolism (OMIM:255100, 1/1)
- FLII: cardiomyopathy, dilated, 2j (OMIM:620635, 3/3)
- FLNA (filamin A): intestinal pseudoobstruction, neuronal, chronic idiopathic, X-linked (OMIM:300048)
- FLT3LG: immunodeficiency 125 (OMIM:620926, 2/3)
- FLT4: capillary infantile hemangioma (OMIM:602089, 2/2)
- FMN2: intellectual developmental disorder, autosomal recessive 47 (OMIM:616193)
- FNIP1: immunodeficiency 93 and hypertrophic cardiomyopathy (OMIM:619705, 3/3)
- FOCAD: liver disease, severe congenital (OMIM:619991, 5/14)
- FOSL2: aplasia cutis-enamel dysplasia syndrome (OMIM:620789, 1/5)
- FOXC1 (forkhead box C1): anterior segment dysgenesis 3 (OMIM:601631, 1/4)
- FOXE3: cataract 34 multiple types (OMIM:612968)
- FOXG1: FOXG1 disorder (OMIM:613454, 2/4)
- FOXP1: intellectual disability-severe speech delay-mild dysmorphism syndrome (OMIM:613670, 5/5)
- FOXP3: immune dysregulation-polyendocrinopathy-enteropathy-X-linked syndrome (OMIM:304790)
- FRMD5: neurodevelopmental disorder with eye movement abnormalities and ataxia (OMIM:620094, 3/8)
- FRMD7: nystagmus 1, congenital, X-linked (OMIM:310700)
- FRMPD4: intellectual developmental disorder, X-linked 104 (OMIM:300983)
- FRRS1L: developmental and epileptic encephalopathy, 37 (OMIM:616981, 2/8)
- FTH1: neurodegeneration with brain iron accumulation 9 (OMIM:620669, 1/5)
- FTSJ1: intellectual developmental disorder, X-linked 9 (OMIM:309549)
- FUCA1: fucosidosis (OMIM:230000, 5/5)
- FYB1: thrombocytopenia 3 (OMIM:273900, 5/5)
- FYCO1: cataract 18 (OMIM:610019)
- FZD4: exudative vitreoretinopathy 1 (OMIM:133780, 1/2)
- FZR1: developmental and epileptic encephalopathy 109 (OMIM:620145, 1/3)
- G6PC1: glycogen storage disease due to glucose-6-phosphatase deficiency type IA (OMIM:232200, 3/5)
- G6PD: anemia, nonspherocytic hemolytic, due to G6PD deficiency (OMIM:300908, 4/19)
- GABBR1: neurodevelopmental disorder with language delay and variable cognitive abnormalities (OMIM:620502, 4/4)
- GABBR2 (gamma-aminobutyric acid type B receptor subunit 2): neurodevelopmental disorder with poor language and loss of hand skills (OMIM:617903, 1/1); developmental and epileptic encephalopathy, 59 (OMIM:617904, 2/2)
- GABRA1: developmental and epileptic encephalopathy, 19 (OMIM:615744, 5/5)
- GABRB1: developmental and epileptic encephalopathy, 45 (OMIM:617153, 1/1)
- GABRB3: developmental and epileptic encephalopathy, 43 (OMIM:617113, 4/4)
- GABRG2: developmental and epileptic encephalopathy, 74 (OMIM:618396, 4/8)
- GAD1: developmental and epileptic encephalopathy 89 (OMIM:619124, 1/11)
- GALC: Krabbe disease (OMIM:245200, 25/30)
- GALNS: mucopolysaccharidosis type 4A (OMIM:253000, 2/2)
- GAMT: guanidinoacetate methyltransferase deficiency (OMIM:612736, 2/2)
- GAN: giant axonal neuropathy 1 (OMIM:256850, 1/1)
- GARS1: spinal muscular atrophy, infantile, James type (OMIM:619042, 3/3)
- GATA1: thrombocytopenia, X-linked, with or without dyserythropoietic anemia (OMIM:300367); X-linked dyserythropoietic anemia (OMIM:300835)
- GATAD2B: severe intellectual disability-poor language-strabismus-grimacing face-long fingers syndrome (OMIM:615074)
- GATM: AGAT deficiency (OMIM:612718, 2/2)
- GBA1: Gaucher disease type II (OMIM:230900, 2/2)
- GCDH: glutaryl-CoA dehydrogenase deficiency (OMIM:231670, 44/59)
- GCH1: GTP cyclohydrolase I deficiency with hyperphenylalaninemia (OMIM:233910, 1/1)
- GCSH: multiple mitochondrial dysfunctions syndrome 7 (OMIM:620423, 4/9)
- GDAP1: Charcot-Marie-Tooth disease axonal type 2K (OMIM:607831); Charcot-Marie-Tooth disease type 4A (OMIM:214400); Charcot-Marie-Tooth disease recessive intermediate A (OMIM:608340, 1/6)
- GEMIN4 (gem nuclear organelle associated protein 4): neurodevelopmental disorder with microcephaly, cataracts, and renal abnormalities (OMIM:617913, 3/3)
- GEMIN5: neurodevelopmental disorder with cerebellar atrophy and motor dysfunction (OMIM:619333, 21/30)
- GeneID:136932118: congenital nongoitrous hypothyroidism 3 (OMIM:609893, 8/13)
- GET4: congenital disorder of glycosylation, type IIy (OMIM:620200, 1/1)
- GFAP: Alexander disease (OMIM:203450, 19/21)
- GFI1B: platelet-type bleeding disorder 17 (OMIM:187900)
- GFPT1: congenital myasthenic syndrome 4C (OMIM:608931)
- GGCX: vitamin K-dependent clotting factors, combined deficiency of, type 1 (OMIM:277450, 1/4)
- GGT1: gamma-glutamyl transpeptidase deficiency (OMIM:231950, 2/2)
- GH1: isolated growth hormone deficiency type IA (OMIM:262400, 1/1)
- GJA1: erythrokeratodermia variabilis et progressiva 3 (OMIM:617525, 3/3)
- GJB2: ichthyosis, hystrix-like, with hearing loss (OMIM:602540)
- GJB3: erythrokeratodermia variabilis et progressiva 1 (OMIM:133200)
- GJC2: lymphatic malformation 3 (OMIM:613480, 6/28); leukodystrophy, hypomyelinating, 2 (OMIM:608804, 5/5)
- GLB1 (galactosidase beta 1): GM1 gangliosidosis type 1 (OMIM:230500, 4/4)
- GLRA1: hyperekplexia 1 (OMIM:149400)
- GLS: infantile cataract, skin abnormalities, glutamate excess, and impaired intellectual development (OMIM:618339, 1/1)
- GLUD1: hyperinsulinism-hyperammonemia syndrome (OMIM:606762, 3/5)
- GLUL: developmental and epileptic encephalopathy 116 (OMIM:620806, 7/8)
- GLYCTK: D-glyceric aciduria (OMIM:220120, 1/1)
- GM2A: Tay-Sachs disease AB variant (OMIM:272750, 1/1)
- GMPPA: alacrima, achalasia, and impaired intellectual development syndrome (OMIM:615510, 13/13)
- GMPPB: muscular dystrophy-dystroglycanopathy (congenital with brain and eye anomalies), type A14 (OMIM:615350, 2/8); muscular dystrophy-dystroglycanopathy type B14 (OMIM:615351, 2/4)
- GNAO1: neurodevelopmental disorder with involuntary movements (OMIM:617493, 3/4); developmental and epileptic encephalopathy, 17 (OMIM:615473, 2/4)
- GNAS: progressive osseous heteroplasia (OMIM:166350); pseudohypoparathyroidism type 1A (OMIM:103580, 1/1)
- GNB1: intellectual developmental disorder, autosomal dominant 42 (OMIM:616973)
- GNB2: neurodevelopmental disorder with hypotonia and dysmorphic facies (OMIM:619503, 1/1)
- GNB5: Lodder-Merla syndrome, type 1, with impaired intellectual development and cardiac arrhythmia (OMIM:617173); language delay and attention deficit-hyperactivity disorder/cognitive impairment with or without cardiac arrhythmia (OMIM:617182, 9/9)
- GNE: sialuria (OMIM:269921, 2/2)
- GNPNAT1: rhizomelic dysplasia, Ain-Naz type (OMIM:619598, 1/1)
- GNPTAB (N-acetylglucosamine-1-phosphate transferase subunits alpha and beta): mucolipidosis type II (OMIM:252500, 5/7); mucolipidosis type III, alpha/beta (OMIM:252600, 1/1)
- GNS: mucopolysaccharidosis type 3D (OMIM:252940, 1/3)
- GOLGA2: developmental delay with hypotonia, myopathy, and brain abnormalities (OMIM:620240, 2/2)
- GOSR2: muscular dystrophy, congenital, with or without seizures (OMIM:620166, 2/2)
- GP6: platelet-type bleeding disorder 11 (OMIM:614201, 1/1)
- GPAA1: glycosylphosphatidylinositol biosynthesis defect 15 (OMIM:617810)
- GPD1: transient infantile hypertriglyceridemia and hepatosteatosis (OMIM:614480, 10/10)
- GPHN (gephyrin): hyperekplexia 1 (OMIM:149400)
- GPR101: Chromosome Xq26.3 Duplication Syndrome (OMIM:300942)
- GPR143: nystagmus 6, congenital, X-linked (OMIM:300814, 1/1)
- GPRC5B: megalencephalic leukoencephalopathy with subcortical cysts 3 (OMIM:620447, 3/3)
- GPT2: glutamate pyruvate transaminase 2 deficiency (OMIM:616281, 3/3)
- GRHL2: nail and teeth abnormalities-marginal palmoplantar keratoderma-oral hyperpigmentation syndrome (OMIM:616029, 6/6)
- GRHPR: primary hyperoxaluria type 2 (OMIM:260000, 1/1)
- GRIA1 (glutamate ionotropic receptor AMPA type subunit 1): intellectual developmental disorder, autosomal dominant 67 (OMIM:619927, 4/4); intellectual developmental disorder, autosomal recessive 76 (OMIM:619931, 1/1)
- GRIA3: syndromic X-linked intellectual disability 94 (OMIM:300699, 1/1)
- GRIA4: neurodevelopmental disorder with or without seizures and gait abnormalities (OMIM:617864, 5/5)
- GRID2: autosomal recessive spinocerebellar ataxia 18 (OMIM:616204, 3/3)
- GRIK2 (glutamate ionotropic receptor kainate type subunit 2): intellectual developmental disorder, autosomal recessive 6 (OMIM:611092, 2/2)
- GRIN1: neurodevelopmental disorder with or without hyperkinetic movements and seizures, autosomal recessive (OMIM:617820, 2/2); neurodevelopmental disorder with or without hyperkinetic movements and seizures, autosomal dominant (OMIM:614254, 3/4)
- GRIN2B: developmental and epileptic encephalopathy, 27 (OMIM:616139, 2/2)
- GRIN2D: developmental and epileptic encephalopathy, 46 (OMIM:617162, 1/2)
- GRM1: autosomal recessive spinocerebellar ataxia 13 (OMIM:614831)
- GTF2H4 (general transcription factor IIH subunit 4): (OMIM:621435, 1/1)
- GTPBP2: Jaberi-Elahi syndrome (OMIM:617988, 6/8)
- GTPBP3: combined oxidative phosphorylation defect type 23 (OMIM:616198, 3/11)
- GUCY1A1: Moyamoya disease with early-onset achalasia (OMIM:615750, 2/9)
- GUCY2C: congenital diarrhea 6 (OMIM:614616)
- GUCY2D: Leber congenital amaurosis 1 (OMIM:204000, 6/6)
- GUK1: mitochondrial DNA depletion syndrome-21 (OMIM:621071, 2/4)
- GUSB: mucopolysaccharidosis type 7 (OMIM:253220, 5/16)
- H3-3B: Bryant-Li-Bhoj neurodevelopmental syndrome 2 (OMIM:619721)
- H4C5: Tessadori-Van Haaften neurodevelopmental syndrome 3 (OMIM:619950)
- H4C9: Tessadori-Van Haaften neurodevelopmental syndrome 4 (OMIM:619951, 3/3)
- HADHA: mitochondrial trifunctional protein deficiency 1 (OMIM:609015, 11/21)
- HADHB: mitochondrial trifunctional protein deficiency 2 (OMIM:620300, 2/20)
- HAX1: Kostmann syndrome (OMIM:610738, 5/6)
- HCFC1: methylmalonic acidemia with homocystinuria, type cblX (OMIM:309541, 10/14)
- HCN1: developmental and epileptic encephalopathy, 24 (OMIM:615871, 5/6)
- HCN2 (hyperpolarization activated cyclic nucleotide gated potassium and sodium channel 2): familial febrile seizures 2 (OMIM:602477)
- HCN4: Idiopathic Generalized Epilepsy 18 (OMIM:619521, 2/2)
- HCRT: narcolepsy 1 (OMIM:161400, 1/1)
- HDAC4: neurodevelopmental disorder with central hypotonia and dysmorphic facies (OMIM:619797, 3/6)
- HECTD4: neurodevelopmental disorder with seizures, spasticity, and complete or partial agenesis of the corpus callosum (OMIM:620250, 2/7)
- HEPACAM: megalencephalic leukoencephalopathy with subcortical cysts 2A (OMIM:613925, 3/10); megalencephalic leukoencephalopathy with subcortical cysts 2B, remitting, with or without impaired intellectual development (OMIM:613926, 17/18); megalencephalic leukoencephalopathy with subcortical cysts 1 (OMIM:604004, 1/1)
- HERC2: developmental delay with autism spectrum disorder and gait instability (OMIM:615516)
- HEXA (hexosaminidase subunit alpha): Tay-Sachs disease (OMIM:272800)
- HEXB: Sandhoff disease (OMIM:268800, 5/5)
- HGD: alkaptonuria (OMIM:203500, 12/58)
- HIBCH: 3-hydroxyisobutyryl-CoA hydrolase deficiency (OMIM:250620, 2/2)
- HID1: developmental and epileptic encephalopathy 105 with hypopituitarism (OMIM:619983)
- HIKESHI: leukodystrophy, hypomyelinating, 13 (OMIM:616881, 6/6)
- HIVEP2: intellectual developmental disorder, autosomal dominant 43 (OMIM:616977, 4/9)
- HMGCR (3-hydroxy-3-methylglutaryl-CoA reductase): muscular dystrophy, limb-girdle, autosomal recessive 28 (OMIM:620375, 2/2)
- HMGCS2: 3-hydroxy-3-methylglutaryl-CoA synthase deficiency (OMIM:605911, 15/29)
- HNF1A: maturity-onset diabetes of the young type 3 (OMIM:600496)
- HNMT: intellectual developmental disorder, autosomal recessive 51 (OMIM:616739)
- HNRNPA2B1: oculopharyngeal muscular dystrophy 2 (OMIM:620460, 1/7)
- HNRNPC: intellectual developmental disorder, autosomal dominant 74 (OMIM:620688, 13/13)
- HNRNPH2: intellectual developmental disorder, X-linked, syndromic, Bain type (OMIM:300986)
- HNRNPU (heterogeneous nuclear ribonucleoprotein U): developmental and epileptic encephalopathy, 54 (OMIM:617391, 1/1)
- HPD: hawkinsinuria (OMIM:140350, 3/3); tyrosinemia type III (OMIM:276710, 1/3)
- HPDL: neurodevelopmental disorder with progressive spasticity and brain white matter abnormalities (OMIM:619026, 8/12)
- HPRT1: Lesch-Nyhan syndrome (OMIM:300322, 2/2)
- HPS5: Hermansky-Pudlak syndrome 5 (OMIM:614074, 2/4)
- HPS6 (HPS6 biogenesis of lysosomal organelles complex 2 subunit 3): Hermansky-Pudlak syndrome 6 (OMIM:614075, 1/4)
- HSD17B10: HSD10 mitochondrial disease (OMIM:300438)
- HSPG2 (heparan sulfate proteoglycan 2): Schwartz-Jampel syndrome type 1 (OMIM:255800, 8/21)
- HTT: Lopes-Maciel-Rodan syndrome (OMIM:617435, 1/1)
- HUWE1: intellectual developmental disorder, X-linked, syndromic, Turner type (OMIM:309590)
- HYDIN: primary ciliary dyskinesia 5 (OMIM:608647, 2/9)
- IARS2: cataract-growth hormone deficiency-sensory neuropathy-sensorineural hearing loss-skeletal dysplasia syndrome (OMIM:616007, 3/3)
- IDH3A: retinitis pigmentosa 90 (OMIM:619007, 1/7)
- IDS: mucopolysaccharidosis type 2 (OMIM:309900, 13/79)
- IFIH1: Aicardi-Goutieres syndrome 7 (OMIM:615846, 1/5); immunodeficiency 95 (OMIM:619773, 1/1); Singleton-Merten syndrome 1 (OMIM:182250, 2/11)
- IFITM5: osteogenesis imperfecta type 5 (OMIM:610967)
- IFNAR1: immunodeficiency 106, susceptibility to viral infections (OMIM:619935, 1/2)
